Organism: Canis lupus familiaris
Source: Gene Ontology annotations
Aspect: biological process
Evidence codes: IEA electronic annotation

Genes annotated directly (1):
- DLL4 (delta like canonical Notch ligand 4): involved in, IEA

GO term: lateral inhibition
Signaling between cells of equivalent developmental potential that results in these cells adopting different developmental fates. An example is the suppression by cells with a particular fate of the adoption of the same fate by surrounding cells.
Identifier: GO:0046331
Parent terms: is a cell-cell signaling involved in cell fate commitment
